Exercise Induced Bronchoconstriction EIB
Homo sapiens, Enrichr library MAGMA Drugs and Diseases

Set type: genes mapped to variants associated with a trait
Resource: https://github.com/nybell/drugsets/tree/main/DATA/GENESETS

Genes (18):
CYP2C8, UGT1A3, ABCC1, SLCO2B1, CYP3A5, ALOX5, CYP1A2, CYSLTR1, ABCC9, CA10, CYP2C19, CYP2D6, CYP2C9, MLLT3, LTA4H, LTC4S, GALNT17, CYP3A4
